Equilibration disorder
Homo sapiens, DisGeNET, all sources

UMLS: C0575090
Class: Sign or Symptom

Score 0.1 to 0.3 (1):
- PDGFRB (platelet derived growth factor receptor beta)

Score below 0.1, mostly text-mined (21):
AQP2, COX8A, IFNB1, LY6E, MYO7A, NT5E, ATXN2, SOX2, ASIC3, KL, NTN1, KATNB1, WHRN, F11R, SAMD9, SAMD9L, COPD, MIR30D, MIR151A, MIR505, TSTD1
